Set: BCL11B-21912641-STHDH STRIATAL CELLS-MOUSE
Species: Mus musculus (genes given as human orthologs)
Database: Harmonizome dataset ChEA Transcription Factor Binding Site Profiles
Study: PMID:21912641
Set type: transcription factor binding site profile
Association: gene-transcription factor binding site profile associations from low-throughput or high-throughput transcription factor functional studies
Measurement: association by data aggregation

Genes (40):
ADAM11, ADAMTS6, ADGRV1, AGBL2, BCL11B, BLTP3B, CDH23, CHD6, CISD1, CRYBA1, DDX28, FAF2, FHIT, FMN2, FOXP1, H1-1, H4C1, H4C2, HYAL6P, ID3, IPMK, LCOR, LDLR, MOCOS, MSH3,
PDE4D, PTEN, RAPGEF1, RLF, RUNDC3B, SH3RF3, SP110, SP140, SUN1, TENM2, TMX4, TRPM8, UBTD1, WDR41, ZNF474
